PFOCR Pathway Figure Associations 2024
Organism: Homo sapiens
Source: Harmonizome
Sets of genes/proteins extracted from pathway figures in research publications using optical character recognition, updated for 2024

## PMC2964177__F1
ErbB2 cellular signaling pathways and lapatinib mechanism of action (Pathway Figure Optical Character Recognition, )
Genes: ERBB2, MTOR, PTEN

## PMC3185810__F2
Alteration of the IFN-I signaling pathway by HTLV-1 (Pathway Figure Optical Character Recognition, )
Genes: IFNAR1, IFNAR2, JAK1, STAT2, TYK2

## PMC2818158__F1
Inflammation at a molecular level: a simplified scheme (Pathway Figure Optical Character Recognition, )
Genes: IRF3, MAL, TLR3, TLR4, TNF, TRA

## PMC2817888__F3
ATM/ATR DNA damage response pathway and its downstream effectors leading to either G1/S or G2/M phase arrest (Pathway Figure Optical Character Recognition, )
Genes: ATM, ATR, CDC25A, CDC25C, CDK2

## PMC3088358__F7
The extracellular network of proteins that control D-V patterning (Pathway Figure Optical Character Recognition, )
Genes: BMP2, BMP4, BMP7

## PMC3243350__F1
Biosynthetic pathway of oxylipins in Arabidopsis (Pathway Figure Optical Character Recognition, )
Genes: ACE, COCH, ECD

## PMC3134994__F1
Schematic Illustration: TGF-beta signaling pathway (Pathway Figure Optical Character Recognition, )
Genes: SMAD2, SMAD4, SMAD7

## PMC3092918__F1
Metabolic network used for metabolic flux analysis (Pathway Figure Optical Character Recognition, )
Genes: CIT, GAL, GLCE, MAL

## PMC3035824__F5
Mapk signaling pathway from KEGG (Pathway Figure Optical Character Recognition, )
Genes: CA1, EGFR, MAFK, MAX

## PMC3061041__F1
Negative regulation of the IMD pathway (Pathway Figure Optical Character Recognition, )
Genes: CYLD, EGFR, FADD, POLE, PVR, TAB2

## PMC3145765__F9
Cardiomyocyte Specific Ablation of p53 Is Not Sufficient to Block Doxorubicin Induced Cardiac Fibrosis and Associated Cytoskeletal Changes (Pathway Figure Optical Character Recognition, )
Genes: BAX, CASP3, CASP7, MAP4, TF

## PMC2801866__F1
VEGF binding to VEGFR2 on endothelial cells activates its Tyr kinase activity and results in autophosphorylation of the receptor at several cytoplasmic sites (Pathway Figure Optical Character Recognition, )
Genes: PDK1, RAF1, SHB, SRC

## PMC2769250__F3a
Trafficking of Heme and Porphyrins in Metazoa (Pathway Figure Optical Character Recognition, )
Genes: ABCB6, ALAD, CPOX, UROD, UROS

## PMC3101238__F7
Omeprazole Inhibits Proliferation and Modulates Autophagy in Pancreatic Cancer Cells (Pathway Figure Optical Character Recognition, )
Genes: OMP, PC, PUDP

## PMC3087811__F8
Schematic model for the role of TGFB signaling pathways in iTreg and Th17 cell development (Pathway Figure Optical Character Recognition, )
Genes: FOXP3, SMAD7, TGFBR3

## PMC2704469__F8
Scheme indicating expression of Tcf4 proteins and effects of Wnt-Beta-catenin signaling to inhibit the transition from premyelinating to mature oligodendrocyte (Pathway Figure Optical Character Recognition, )
Genes: APC, OLIG1, OLIG2, PDGFRA, TCF4

## PMC2844426__F4
Mutations in CHMP2B in Lower Motor Neuron Predominant Amyotrophic Lateral Sclerosis (ALS) (Pathway Figure Optical Character Recognition, )
Genes: GRB2, MKNK2, NF1, PTPN5, RAF1

## PMC2844177__F9
P38 MAPK signal transduction in melanogenesis (Pathway Figure Optical Character Recognition, )
Genes: DCT, MC1R, MITF, USF1

## PMC2742089__F3
A biochemical pathway of secreted proteins that regulate D-V patterning in Xenopus (Pathway Figure Optical Character Recognition, )
Genes: BMP1, BMP2, BMP4, BMP7

## PMC2862795__F1
Multi-component nature of TGFB and Wnt Pathways (Pathway Figure Optical Character Recognition, )
Genes: CTNNB1, GSK3B, SMAD4, SMAD7

## PMC2756767__F3
Use of nuclear magnetic resonance-based metabolomics in detecting drug resistance in cancer (Pathway Figure Optical Character Recognition, )
Genes: HK1, HK2, IGF1R, MTOR, PC, PDK1

## PMC2916838__F8
NPRL2 Sensitizes Human Non-Small Cell Lung Cancer (NSCLC) Cells to Cisplatin Treatment by Regulating Key Components in the DNA Repair Pathway (Pathway Figure Optical Character Recognition, )
Genes: ATM, CDC25A, CDC25C, NPRL2

## PMC3180107__F1
Intrinsic and extrinsic pathways of apoptosis (Pathway Figure Optical Character Recognition, )
Genes: CASP3, CASP9, FADD

## PMC2958210__F12
Selective populations of hippocampal interneurons express ErbB4 and their number and distribution is altered in ErbB4 knockout mice (Pathway Figure Optical Character Recognition, )
Genes: CA3, CCK, KLHL27, PC, SON

## PMC3013516__F8
The interaction between cPLA2A and TGFBsignaling pathways in hepatic cells (Pathway Figure Optical Character Recognition, )
Genes: SMAD2, SMAD3, TGFB1

## PMC3227570__F9
Divergent BMP signaling pathways controlling transcriptional and cytoskeletal responses (Pathway Figure Optical Character Recognition, )
Genes: BMP6, BMP7, SMAD4

## PMC3056511__F7
Schematic summarizing the present findings (Pathway Figure Optical Character Recognition, )
Genes: EIF4E, ELF3, MTOR, NGF

## PMC2765277__F5
Amino acid producing elementary flux patterns (Pathway Figure Optical Character Recognition, )
Genes: ASIP, CIT, GLS, MAL

## PMC3210925__F5a
Mapping photoautotrophic metabolism with isotopically nonstationary 13C flux analysis (Pathway Figure Optical Character Recognition, )
Genes: AGT, HPR, PGP

## PMC3203219__F1
Costimulatory pathways relevant in transplantation (Pathway Figure Optical Character Recognition, )
Genes: APC, BTLA, CD28, CD40, CD70, ICOS

